purine ribonucleotide catabolic process
Homo sapiens, Gene Ontology annotations

The chemical reactions and pathways resulting in the breakdown of a purine ribonucleotide, a compound consisting of ribonucleoside (a purine base linked to a ribose sugar) esterified with a phosphate group at either the 3' or 5'-hydroxyl group of the sugar.

Identifier: GO:0009154
Synonyms: purine ribonucleotide breakdown; purine ribonucleotide catabolism; purine ribonucleotide degradation
Parent terms: is a purine nucleotide catabolic process; is a purine ribonucleotide metabolic process; is a ribonucleotide catabolic process
Child terms with annotated genes: AMP catabolic process (6); cAMP catabolic process (9); IMP catabolic process (5); ADP catabolic process (40); GMP catabolic process (6); cGMP catabolic process (6); GDP catabolic process (2)
Aspect: biological process
Evidence codes: IBA biological aspect of ancestor; IDA direct assay; IEA electronic annotation

Genes annotated directly (4):
- NT5DC4 (5'-nucleotidase domain containing 4): involved in, IBA
- NT5C2 (5'-nucleotidase, cytosolic II): involved in, IBA
- PDE2A (phosphodiesterase 2A): involved in, IEA
- HINT1 (histidine triad nucleotide binding protein 1): involved in, IDA PMID:16835243; IBA

Further genes annotated to more specific terms (64):
ADA, ADPGK, ALDOA, ALDOB, ALDOC, AMPD3, BPGM, ENO1, ENO2, ENO3, ENO4, ENTPD1, ENTPD4, FOXK1, FOXK2, GAPDH, GAPDHS, GCK, GDA, GNAT1, GPI, HK1, HK2, HK3, HKDC1,
HPRT1, LDHA, NT5C, NT5C1A, NT5C1B, NT5E, NT5M, NUDT18, PDE10A, PDE1A, PDE4A, PDE4B, PDE4C, PDE4D, PDE5A, PDE7A, PDE7B, PDE8A, PDE8B, PDE9A, PFKFB1, PFKFB2, PFKFB3, PFKFB4, PFKL,
PFKM, PFKP, PGAM1, PGAM2, PGAM4, PGK1, PGK2, PGM1, PKLR, PKM, PNP, TPI1, UCP2, XDH
